GO term: phenylalanine 4-monooxygenase activity
Species: Dictyostelium discoideum
Database: Gene Ontology annotations
Description: Catalysis of the reaction: L-phenylalanine + tetrahydrobiopterin + O2 = L-tyrosine + 4-alpha-hydroxytetrahydrobiopterin.
Identifier: GO:0004505
Synonyms: phenylalanine hydroxylase activity
Parent terms: is a oxidoreductase activity, acting on paired donors, with incorporation or reduction of molecular oxygen, reduced pteridine as one donor, and incorporation of one atom of oxygen
Aspect: molecular function
Evidence codes: IDA direct assay; IEA electronic annotation

Genes annotated directly (1):
- pah (phenylalanine 4-monooxygenase): enables, IDA PMID:18835579; IDA PMID:23017206; IEA
